Organism: Candida albicans SC5314
Source: Gene Ontology annotations
Aspect: biological process
Evidence codes: IEA electronic annotation

Genes annotated directly (1):
- TSC2 (Tsc2p): acts upstream of or within, IEA

Further genes annotated to more specific terms (19):
BUB2, CAALFM_C207020CA, CAALFM_C600260WA, CAALFM_C703480WA, CDC14, CDC28, CDC5, CDC55, GEA2, LRG1, MOB1, PDE1, PDE2, RTS1, SAC7, SDD3, SEC7, TFS1, TPD3

GO term: regulation of small GTPase mediated signal transduction
Any process that modulates the frequency, rate or extent of small GTPase mediated signal transduction.
Identifier: GO:0051056
Synonyms: regulation of small GTPase-mediated signal transduction
Parent terms: is a regulation of intracellular signal transduction
Regulates: regulates small GTPase-mediated signal transduction
Child terms with annotated genes: regulation of septation initiation signaling (9); regulation of ARF protein signal transduction (3); regulation of Rho protein signal transduction (3); regulation of Ras protein signal transduction (4); positive regulation of small GTPase mediated signal transduction (5); negative regulation of small GTPase mediated signal transduction (9)
